Pathway: heparan sulfate biosynthesis (late stages)
Species: Homo sapiens
Database: HumanCyc, ConsensusPathDB

Genes (22):
HS3ST4, NDST4, HS2ST1, NDST3, NDST1, EXT1, HS6ST3, NDST2, EXT2, HS3ST3A1, EXTL1, EXTL3, A4GNT, HS3ST6, HS3ST3B1, HS6ST1, EXTL2, HS3ST5, HS3ST1, GLCE, HS3ST2, HS6ST2
